# hsa-miR-144-3p

Organism: Homo sapiens
Source: DIANA-TarBase v9

Targets supported by HITS-CLIP (99):
ANKRD28, ARHGEF12, ATP6V0A1, BAZ2B, BICDL1, BMP2, CAMKK2, CBLL1, CCDC85A, CCDC88A, CDH5, CDYL2, CHD9, COL11A1, CRBN, DCTN2, DENND1A, DIP2C, DSTYK, FAT4, FRYL, FZD10, GABBR2, GABRA1, GAREM1,
GDPD1, GLCCI1, GLI2, INPP4A, ITPRIPL2, KCMF1, KCND3, KDM5B, KDM6B, KLHL11, LAMB1, LARP4B, LNPEP, MBNL1, MBNL2, MED14, MEF2A, MEGF9, MIER3, MSI2, MYO1E, NCKAP1, NECAP1, NPAT, NYAP2,
OXR1, PCDHA1, PCDHA10, PCDHA11, PCDHA12, PCDHA13, PCDHA2, PCDHA3, PCDHA4, PCDHA5, PCDHA6, PCDHA7, PCDHA8, PCDHA9, PCDHAC1, PCDHAC2, PHF6, PIM1, PPTC7, PRICKLE1, PTGFRN, RAB18, RAB3GAP2, RBM27, RGS17,
SEC24A, SECISBP2L, SEL1L, SGK3, SIN3A, SLC23A2, SLC4A7, SMAD1, SMYD3, SP4, SPIRE1, STXBP5, SYT11, SYT16, TJP1, TMEM65, TP53INP2, UBE2D1, USP31, VAPA, ZDHHC17, ZNF507, ZNF704, ZYG11B

Targets supported by HITS-CLIP, PAR-CLIP (1):
- DR1 (down-regulator of transcription 1)

Targets supported by HITS-CLIP, PAR-CLIP, sRNA-Seq (2):
- AP1G1 (adaptor related protein complex 1 subunit gamma 1)
- GOLGA7 (golgin A7)

Targets supported by HITS-CLIP, sRNA-Seq (19):
BAZ1A, BTAF1, COPB1, DDX1, FAR1, FMR1, GOLPH3, HNRNPR, NUP43, PPP6C, QSER1, SEC62, SUZ12, SYNCRIP, TRAPPC8, TUBB4B, USP9X, VPS35, ZRANB2

Targets supported by Luciferase Reporter Assay (4):
- EDN1 (endothelin 1)
- MET (MET proto-oncogene, receptor tyrosine kinase)
- NOTCH1 (notch receptor 1)
- RICTOR (RPTOR independent companion of MTOR complex 2)

Targets supported by Luciferase Reporter Assay, PAR-CLIP, Western Blot, qPCR (1):
NFE2L2

Targets supported by Luciferase Reporter Assay, Western Blot, qPCR (1):
- MTOR (mechanistic target of rapamycin kinase)

Targets supported by PAR-CLIP (15):
- TRIM44 (TRIM family member 44)
- ZNF180 (zinc finger protein 180)
- ZNF284 (zinc finger protein 284)
- ZNF107 (zinc finger protein 107)
- TOB2 (transducer of ERBB2, 2)
- CCNK (cyclin K)
- NR3C1 (nuclear receptor subfamily 3 group C member 1)
- ZFX (zinc finger protein X-linked)
- MRPL19 (mitochondrial ribosomal protein L19)
- ETV3 (ETS variant transcription factor 3)
- MOB4 (MOB family member 4, phocein)
- LCOR (ligand dependent nuclear receptor corepressor)
- UBN2 (ubinuclein 2)
- SP2 (Sp2 transcription factor)
- NEK7 (NIMA related kinase 7)

Targets supported by PAR-CLIP, sRNA-Seq (13):
ADNP, CNOT3, KDELR2, KLHL23, KPNA2, LSM14A, NSD1, NUCKS1, NUFIP2, POLR1F, RPL11, SLC25A3, SRSF10
